# thin dermal layer

Organism: Mus musculus
Source: Mouse Genome Informatics, Mammalian Phenotype annotations of single-gene genotypes

reduced thickness of the dermis

Genes whose perturbation gives this phenotype (21):
- Col5a2 (collagen, type V, alpha 2): Col5a2<tm1Rmz>/Col5a2<tm1Rmz> PMID:7704020
- Zfp469 (zinc finger protein 469): Zfp469<em1Chms>/Zfp469<em1Chms> PMID:34368841
- Efemp2 (epidermal growth factor-containing fibulin-like extracellular matrix protein 2): Efemp2<tm1.1Chu>/Efemp2<tm1.1Chu> PMID:26178373
- Scg5 (secretogranin V): Scg5<tm1Led>/Scg5<tm1Led> PMID:10089884
- Cyp7a1 (cytochrome P450, family 7, subfamily a, polypeptide 1): Cyp7a1<tm1Rus>/Cyp7a1<tm1Rus> PMID:8663429
- Cbs (cystathionine beta-synthase): Cbs<tm1Unc>/Cbs<tm1Unc> PMID:15386278
- Trp53 (transformation related protein 53): Trp53<tm1Ldo>/Trp53<+> PMID:11780111
- Twist2 (twist basic helix-loop-helix transcription factor 2): Twist2<tm1(cre)Dor>/Twist2<tm1(cre)Dor> PMID:12553906
- Lmna (lamin A): Lmna<tm2Stw>/Lmna<tm2Stw> PMID:12748643
- Bub1b (BUB1B, mitotic checkpoint serine/threonine kinase): Bub1b<tm1Jvd>/Bub1b<tm1Jvd> PMID:15208629
- Ltbp4 (latent transforming growth factor beta binding protein 4): Ltbp4<Gt(E301B04)Wrst>/Ltbp4<Gt(E301B04)Wrst> PMID:25713297
- Dcn (decorin): Dcn<tm1Ioz>/Dcn<tm1Ioz> PMID:9024701; Dcn<tm1Ioz>/Dcn<tm1Ioz> PMID:12102052
- Zdhhc13 (zinc finger, DHHC domain containing 13): Zdhhc13<skc4>/Zdhhc13<skc4> PMID:20548961
- Raf1 (Raf1 proto-oncogene, serine/threonine kinase): Raf1<tm1Zim>/Raf1<tm1Zim> PMID:9767153
- Pnn (pinin): Pnn<tm1Sps>/Pnn<tm1Sps> PMID:17654715
- Dpt (dermatopontin): Dpt<tm1Hsh>/Dpt<tm1Hsh> PMID:12230512
- Bgn (biglycan): Bgn<tm1Mfy>/Y PMID:12102052
- Edaradd (EDAR associated via death domain): Edaradd<cr>/Edaradd<cr> PMID:24539712
- Col5a1 (collagen, type V, alpha 1): Col5a1<em1Brle>/Col5a1<+> PMID:34740257
- Rgn (regucalcin): Rgn<tm1Aish>/Y PMID:19482009
- Fgfr2 (fibroblast growth factor receptor 2): Fgfr2<tm1.1Dsn>/Fgfr2<tm1.1Dsn> PMID:10631169

Identifier: MP:0001244
Synonyms: thin corium; thin cutis vera; thin dermis
Parent terms: is a abnormal dermal layer morphology
